SOX30 human tf ARCHS4 coexpression
Homo sapiens, Enrichr library ARCHS4 TFs Coexp

Set type: genes whose expression correlates most with the named gene across public RNA-seq samples
Resource: http://amp.pharm.mssm.edu/archs4

Genes (299):
CST13P, GOLGA2P6, RNF151, NEFHP1, C11orf42, TBC1D3G, C21orf140, SPANXN5, LRRC37A3, GARIN2, RP11-404K5.2, RP11-566K19.5, H1-9P, RNASEH1P2, AC005077.14, TMEM191C, RP11-1023L17.2, SPANXN1, TBC1D3P2, RNF133, CXorf51B, AKNAD1, UBQLN3, ACKR5, RP11-244K5.6,
TPD52L3, PLCZ1, DNAJC4, USP6, SPATA3, TMCO5A, DRICH1, GTSF1L, GARIN3, SPANXN2, HSFY1, ISG20L2, HSPA1L, HMGB4, LELP1, CPAP, TEKT5, CATSPERZ, ALMS1, MS4A6E, NPIPB6, RP11-360D2.1, FSCB, ACTL7A, RP11-402G3.5,
GIGYF2, AKAP4, U51561.1, ANKRD53, LRRC74A, CTB-134H23.2, RP11-527L4.9, GGN, RP11-384K6.6, CYP11B1, EIF4BP8, MROH2B, TSSK2, STPG3, CCDC136, CABYR, UBL4B, TSSK6, TEX55, AC130709.1, CH507-42P11.2, FAM186A, SLC35G6, ACTRT2, LRRC37A9P,
BPIFA3, PRM3, TBC1D29P, NPIPB7, RP11-403F21.4, RGPD3, POTED, C3orf22, GOLGA6B, OR11K1P, RP11-100G15.12, SPATA31C1, SMKR1, GOLGA6L10, TXNDC2, GOLGA8G, UBQLNL, ELOA2, GARIN6, RP5-860F19.8, ADAM6, PRNT, HSFY2, GOLGA6L6, HSF5,
GOLGA6L3P, TEX56P, AGAP13P, MARCHF10, SPATA31D3, DNAJB8, RGS22, RP11-114H24.2, TPPP2, RP11-1379J22.7, RP11-294C11.11, OR7E156P, SPATA31D5P, SRRM5, RP11-274B21.2, SUMO1P1, ODF1, LRTM3, HSFY1P1, RP11-98J23.1, TMEM191B, PHF7, SPATA31A3, DUSP21, GARIN4,
HOMER2P2, CCDC187, RNASE11, TBC1D3B, TRIM17, FAM90A1, C20orf141, RP13-254B10.1, CCDC196, CCDC185, OR2H1, SEPTIN4, RP11-91K8.4, SPATA31A6, FAM153A, PRM1, BOD1L2, MS4A14, PRR30, CFAP144P1, SPATA31A1, SPATA31F1, SLFNL1, CTD-2008P7.6, IQCF4P,
LRRC37A12P, C10orf120, FAM209A, TEX44, RP11-727F15.14, TMCO5B, SPATA31A5, RP4-816N1.8, H1-7, ANTXRL, TTLL8, PRSS58, ACTL7B, TEX38, SLC6A10P, SOFU1, GOLGA6A, CAPZA3, TBC1D3F, GARIN1B, C2orf78, CALR3, FUNDC2P2, C10orf62, PCSK4,
LMNTD2, SPZ1, RP11-632K20.6, EVX2, GTF2IP12, ZDHHC19, COX8C, ZIM2, ODF2, RP11-457D20.2, RP11-24M17.5, GOLGA6L22, UBE2U, MROH5, CCDC63, RP11-613H2.1, SSMEM1, RP11-266L9.3, ENAM, GARIN1A, GOLGA6L2, GOLGA6L5P, GOLGA8T, CCDC54, KRT33A,
CLPB, GOLGA8F, SPATA32, CABS1, OR7E101P, ETNK2, CRISP2, HLA-F, GARIN5B, FNDC8, VN1R32P, SPATA31C2, SPATA12, CIMAP1D, RP11-578F21.4, RAD21L1, RP11-974F13.5, ANKRD30BP3, SPATC1, TSSK1B, SMCP, GOLGA6L17P, LRRC37A11P, GOLGA6C, C20orf173,
TMEM191A, AC004987.9, HOMER2P1, RP11-160C18.2, ACSBG2, SPEM2, TSKS, RP11-798K23.3, TBATA, ZNF513, AL121578.7, ZMYND15, ADAD1, CLK2P1, AKAP3, SPATA31D4, SAXO1, SPEM1, TRIM42, TBC1D3, FAM238B, DCDC2C, SPPL2C, TCP11, FAM187B,
SPATA31D1, TSPAN16, DCAF1, NSUN4, GOLGA6L7, RP11-486O13.5, SPANXD, TBC1D26, GOLGA6D, AKAP1, PGK2, RP11-249L12.1, GOLGA8O, OXCT2, TMCO2, C16orf82, TNP2, LRRC37A6P, TRMT5, PRM2, GTF2IP20, PPP1R2C, LOXHD1, CCDC188, NPIPB4,
C16orf78, RP11-526D8.7, RP11-848G14.5, ZSWIM9, PRSS37, RP11-104H15.12, NT5DC4, SPACA4, AXDND1, SPATA31E1, CBY2, FBXO39, LRRC37A17P, RP11-483E23.2, TMEM31, TBC1D3P1, CTAGE1, SSUH2, TBC1D28, SPATA31F2P, RP11-823P9.3, RNF148, CTA-246H3.8, TNP1
